Gene list: Regulation of IFNG signaling
Species: Homo sapiens
Database: Harmonizome dataset Reactome Pathways 2024
Link: https://reactome.org/PathwayBrowser/#/R-HSA-877312
Set type: pathway
Association: protein-pathway associations from curated pathways
Measurement: association by literature curation

Genes (14):
IFNG IFNGR1 IFNGR2 JAK1 JAK2 PIAS1 PTPN1 PTPN11 PTPN2 PTPN6 SOCS1 SOCS3 STAT1 SUMO1
